P00029 Huntington disease
Mus musculus, miEAA, miRWalk Pathways mature

microRNAs (46):
- mmu-miR-324-3p
- mmu-miR-22-3p
- mmu-miR-16-5p
- mmu-miR-203-3p
- mmu-miR-883a-5p
- mmu-miR-17-5p
- mmu-miR-758-3p
- mmu-miR-503-5p
- mmu-miR-541-5p
- mmu-miR-451a
- mmu-miR-124-3p
- mmu-miR-181a-5p
- mmu-miR-19b-3p
- mmu-miR-26a-5p
- mmu-miR-122-5p
- mmu-miR-223-3p
- mmu-miR-132-3p
- mmu-miR-30e-5p
- mmu-miR-101a-3p
- mmu-miR-301b-3p
- mmu-miR-495-3p
- mmu-miR-136-5p
- mmu-miR-133a-3p
- mmu-miR-340-5p
- mmu-miR-709
- mmu-miR-181b-5p
- mmu-miR-9-5p
- mmu-miR-7b-5p
- mmu-miR-34b-5p
- mmu-miR-92a-3p
- mmu-let-7b-5p
- mmu-mir-132
- mmu-miR-206-3p
- mmu-miR-297a-5p
- mmu-miR-149-5p
- mmu-miR-381-3p
- mmu-let-7d-5p
- mmu-miR-24-3p
- mmu-miR-30d-5p
- mmu-miR-155-5p
- mmu-miR-425-5p
- mmu-miR-34a-5p
- mmu-miR-1a-3p
- mmu-miR-15a-5p
- mmu-miR-30a-5p
- mmu-miR-362-5p
